Trmt61a
Mus musculus, miEAA, miRTarBase mature

microRNAs (7):
mmu-miR-345-5p, mmu-miR-466f-3p, mmu-miR-466q, mmu-miR-467f, mmu-miR-669c-3p, mmu-miR-7684-3p, mmu-miR-873a-5p
